BDNF signaling pathway(Homo sapiens)
Homo sapiens, Harmonizome dataset WikiPathways Pathways 2014

Link: http://www.wikipathways.org/instance/WP2380_r79953
Set type: pathway

Genes (142):
- MAPK10 (mitogen-activated protein kinase 10)
- CDKL5 (cyclin dependent kinase like 5)
- GRIN1 (glutamate ionotropic receptor NMDA type subunit 1)
- SNORD95 (small nucleolar RNA, C/D box 95)
- TIAM1 (TIAM Rac1 associated GEF 1)
- MAP2K5 (mitogen-activated protein kinase kinase 5)
- JAK2 (Janus kinase 2)
- MAPK7 (mitogen-activated protein kinase 7)
- HRAS (HRas proto-oncogene, GTPase)
- CTNNB1 (catenin beta 1)
- CAMK2A (calcium/calmodulin dependent protein kinase II alpha)
- BAD (BCL2 associated agonist of cell death)
- MAP2K2 (mitogen-activated protein kinase kinase 2)
- PRKAA2 (protein kinase AMP-activated catalytic subunit alpha 2)
- SNORD96A (small nucleolar RNA, C/D box 96A)
- GRIN2B (glutamate ionotropic receptor NMDA type subunit 2B)
- BMP2 (bone morphogenetic protein 2)
- CSNK2A1 (casein kinase 2 alpha 1)
- EIF4E (eukaryotic translation initiation factor 4E)
- BCL2L11 (BCL2 like 11)
- SHC1 (SHC adaptor protein 1)
- DOCK3 (dedicator of cytokinesis 3)
- CYFIP1 (cytoplasmic FMR1 interacting protein 1)
- VAV2 (vav guanine nucleotide exchange factor 2)
- DLG1 (discs large MAGUK scaffold protein 1)
- MAP3K2 (mitogen-activated protein kinase kinase kinase 2)
- FOXO3 (forkhead box O3)
- RHOG (ras homolog family member G)
- NFATC4 (nuclear factor of activated T cells 4)
- MAPK9 (mitogen-activated protein kinase 9)
- NTF3 (neurotrophin 3)
- NGF (nerve growth factor)
- PTK2B (protein tyrosine kinase 2 beta)
- FRS2 (fibroblast growth factor receptor substrate 2)
- ELK1 (ETS transcription factor ELK1)
- VAV3 (vav guanine nucleotide exchange factor 3)
- EIF2S1 (eukaryotic translation initiation factor 2 subunit alpha)
- MAPK1 (mitogen-activated protein kinase 1)
- PRKCD (protein kinase C delta)
- MTOR (mechanistic target of rapamycin kinase)
- CFL1 (cofilin 1)
- PIK3R2 (phosphoinositide-3-kinase regulatory subunit 2)
- RPS6KA5 (ribosomal protein S6 kinase A5)
- RAF1 (Raf-1 proto-oncogene, serine/threonine kinase)
- RPS6KA1 (ribosomal protein S6 kinase A1)
- SHC3 (SHC adaptor protein 3)
- RPS6KA3 (ribosomal protein S6 kinase A3)
- CAMK4 (calcium/calmodulin dependent protein kinase IV)
- CDK5 (cyclin dependent kinase 5)
- IRS2 (insulin receptor substrate 2)
- EGR2 (early growth response 2)
- SQSTM1 (sequestosome 1)
- PDPK1 (3-phosphoinositide dependent protein kinase 1)
- CRTC1 (CREB regulated transcription coactivator 1)
- RANBP9 (RAN binding protein 9)
- PIK3R1 (phosphoinositide-3-kinase regulatory subunit 1)
- APC (APC regulator of Wnt signaling pathway)
- NFKB1 (nuclear factor kappa B subunit 1)
- ALPL (alkaline phosphatase, biomineralization associated)
- KIDINS220 (kinase D interacting substrate 220)
- PTPRF (protein tyrosine phosphatase receptor type F)
- NFKBIA (NFKB inhibitor alpha)
- SYN1 (synapsin I)
- PTPN11 (protein tyrosine phosphatase non-receptor type 11)
- PPP2CA (protein phosphatase 2 catalytic subunit alpha)
- SRC (SRC proto-oncogene, non-receptor tyrosine kinase)
- GABRB3 (gamma-aminobutyric acid type A receptor subunit beta3)
- EGR1 (early growth response 1)
- LINGO1 (leucine rich repeat and Ig domain containing 1)
- RAB3A (RAB3A, member RAS oncogene family)
- DOK5 (docking protein 5)
- CDK5R1 (cyclin dependent kinase 5 regulatory subunit 1)
- NTRK2 (neurotrophic receptor tyrosine kinase 2)
- EIF2S2 (eukaryotic translation initiation factor 2 subunit beta)
- RPS6 (ribosomal protein S6)
- SIRPA (signal regulatory protein alpha)
- TSC2 (TSC complex subunit 2)
- SH2B2 (SH2B adaptor protein 2)
- STAT3 (signal transducer and activator of transcription 3)
- STAT1 (signal transducer and activator of transcription 1)
- GSK3B (glycogen synthase kinase 3 beta)
- MEF2C (myocyte enhancer factor 2C)
- STAT5B (signal transducer and activator of transcription 5B)
- MAPK3 (mitogen-activated protein kinase 3)
- NGFR (nerve growth factor receptor)
- NSF (N-ethylmaleimide sensitive factor, vesicle fusing ATPase)
- ADAM17 (ADAM metallopeptidase domain 17)
- MAPK8 (mitogen-activated protein kinase 8)
- MEF2A (myocyte enhancer factor 2A)
- SHC4 (SHC adaptor protein 4)
- YBX1 (Y-box binding protein 1)
- GRB2 (growth factor receptor bound protein 2)
- RAP1A (RAP1A, member of RAS oncogene family)
- CDC42 (cell division cycle 42)
- RAC1 (Rac family small GTPase 1)
- GRIP1 (glutamate receptor interacting protein 1)
- DPYSL2 (dihydropyrimidinase like 2)
- CASP3 (caspase 3)
- SORT1 (sortilin 1)
- RELA (RELA proto-oncogene, NF-kB subunit)
- MAP2K1 (mitogen-activated protein kinase kinase 1)
- EEF2 (eukaryotic translation elongation factor 2)
- GRIA2 (glutamate ionotropic receptor AMPA type subunit 2)
- CAMK1 (calcium/calmodulin dependent protein kinase I)
- KCNA3 (potassium voltage-gated channel subfamily A member 3)
- PLCG1 (phospholipase C gamma 1)
- KCNN2 (potassium calcium-activated channel subfamily N member 2)
- SH2B1 (SH2B adaptor protein 1)
- NTRK1 (neurotrophic receptor tyrosine kinase 1)
- IGF2BP1 (insulin like growth factor 2 mRNA binding protein 1)
- STAT5A (signal transducer and activator of transcription 5A)
- AKT1 (AKT serine/threonine kinase 1)
- FRS3 (fibroblast growth factor receptor substrate 3)
- CNR1 (cannabinoid receptor 1)
- IRS1 (insulin receptor substrate 1)
- RACK1 (receptor for activated C kinase 1)
- GRIA3 (glutamate ionotropic receptor AMPA type subunit 3)
- MAPT (microtubule associated protein tau)
- ACACB (acetyl-CoA carboxylase beta)
- NCK1 (NCK adaptor protein 1)
- NTRK3 (neurotrophic receptor tyrosine kinase 3)
- MAP3K1 (mitogen-activated protein kinase kinase kinase 1)
- BDNF (brain derived neurotrophic factor)
- CREB1 (cAMP responsive element binding protein 1)
- PRKAA1 (protein kinase AMP-activated catalytic subunit alpha 1)
- MARCKS (myristoylated alanine rich protein kinase C substrate)
- EIF4EBP1 (eukaryotic translation initiation factor 4E binding protein 1)
- SHC2 (SHC adaptor protein 2)
- NCAM1 (neural cell adhesion molecule 1)
- FYN (FYN proto-oncogene, Src family tyrosine kinase)
- RASGRF1 (Ras protein specific guanine nucleotide releasing factor 1)
- JUN (Jun proto-oncogene, AP-1 transcription factor subunit)
- CDH2 (cadherin 2)
- FOS (Fos proto-oncogene, AP-1 transcription factor subunit)
- SPP1 (secreted phosphoprotein 1)
- RPS6KB1 (ribosomal protein S6 kinase B1)
- GRIA1 (glutamate ionotropic receptor AMPA type subunit 1)
- NCK2 (NCK adaptor protein 2)
- TRAF6 (TNF receptor associated factor 6)
- KSR1 (kinase suppressor of ras 1)
- NCF2 (neutrophil cytosolic factor 2)
- MAPK14 (mitogen-activated protein kinase 14)
